microRNA set: protein kinase activator activity (GO:0030295)
Species: Homo sapiens
Database: miEAA, GO Annotations indirect mature

microRNAs (713):
hsa-let-7a-3p, hsa-let-7b-3p, hsa-let-7b-5p, hsa-let-7f-1-3p, hsa-let-7f-2-3p, hsa-miR-100-5p, hsa-miR-101-3p, hsa-miR-103a-3p, hsa-miR-105-5p, hsa-miR-106b-3p, hsa-miR-107, hsa-miR-10a-5p, hsa-miR-10b-5p, hsa-miR-1180-3p, hsa-miR-1183, hsa-miR-1185-1-3p, hsa-miR-1185-2-3p, hsa-miR-1207-5p, hsa-miR-122-5p, hsa-miR-1224-3p, hsa-miR-1225-3p, hsa-miR-1227-3p, hsa-miR-1233-5p, hsa-miR-1237-3p, hsa-miR-1238-5p,
hsa-miR-124-3p, hsa-miR-1247-3p, hsa-miR-1252-3p, hsa-miR-125a-5p, hsa-miR-125b-5p, hsa-miR-126-3p, hsa-miR-126-5p, hsa-miR-1269a, hsa-miR-1269b, hsa-miR-127-5p, hsa-miR-1273h-5p, hsa-miR-1279, hsa-miR-128-3p, hsa-miR-1288-3p, hsa-miR-1292-3p, hsa-miR-1295a, hsa-miR-1295b-3p, hsa-miR-1297, hsa-miR-1298-3p, hsa-miR-1301-3p, hsa-miR-1303, hsa-miR-1304-5p, hsa-miR-130a-3p, hsa-miR-130b-3p, hsa-miR-130b-5p,
hsa-miR-133a-3p, hsa-miR-133b, hsa-miR-134-3p, hsa-miR-1343-3p, hsa-miR-1343-5p, hsa-miR-136-5p, hsa-miR-138-5p, hsa-miR-140-3p, hsa-miR-141-5p, hsa-miR-142-5p, hsa-miR-143-3p, hsa-miR-144-3p, hsa-miR-1468-3p, hsa-miR-146b-3p, hsa-miR-148a-3p, hsa-miR-148a-5p, hsa-miR-148b-3p, hsa-miR-149-3p, hsa-miR-149-5p, hsa-miR-150-5p, hsa-miR-152-3p, hsa-miR-1538, hsa-miR-155-5p, hsa-miR-15a-5p, hsa-miR-15b-5p,
hsa-miR-16-1-3p, hsa-miR-16-5p, hsa-miR-17-3p, hsa-miR-17-5p, hsa-miR-181a-2-3p, hsa-miR-181a-3p, hsa-miR-181a-5p, hsa-miR-181b-5p, hsa-miR-1827, hsa-miR-183-5p, hsa-miR-184, hsa-miR-185-3p, hsa-miR-185-5p, hsa-miR-186-5p, hsa-miR-188-5p, hsa-miR-18a-3p, hsa-miR-1909-3p, hsa-miR-190a-3p, hsa-miR-190a-5p, hsa-miR-1910-3p, hsa-miR-1913, hsa-miR-1914-3p, hsa-miR-192-3p, hsa-miR-192-5p, hsa-miR-193b-3p,
hsa-miR-194-3p, hsa-miR-195-5p, hsa-miR-196b-5p, hsa-miR-197-3p, hsa-miR-1976, hsa-miR-199a-3p, hsa-miR-199a-5p, hsa-miR-19a-3p, hsa-miR-19a-5p, hsa-miR-19b-1-5p, hsa-miR-19b-2-5p, hsa-miR-19b-3p, hsa-miR-200b-3p, hsa-miR-200c-3p, hsa-miR-204-3p, hsa-miR-204-5p, hsa-miR-205-5p, hsa-miR-2052, hsa-miR-206, hsa-miR-208a-5p, hsa-miR-208b-5p, hsa-miR-21-5p, hsa-miR-210-5p, hsa-miR-211-5p, hsa-miR-2110,
hsa-miR-2113, hsa-miR-2114-3p, hsa-miR-2114-5p, hsa-miR-2116-5p, hsa-miR-212-5p, hsa-miR-214-5p, hsa-miR-215-5p, hsa-miR-216a-3p, hsa-miR-218-1-3p, hsa-miR-218-2-3p, hsa-miR-218-5p, hsa-miR-219b-3p, hsa-miR-219b-5p, hsa-miR-22-3p, hsa-miR-22-5p, hsa-miR-222-3p, hsa-miR-222-5p, hsa-miR-224-3p, hsa-miR-23a-5p, hsa-miR-23b-5p, hsa-miR-24-1-5p, hsa-miR-24-3p, hsa-miR-2467-3p, hsa-miR-2467-5p, hsa-miR-25-3p,
hsa-miR-2682-3p, hsa-miR-26a-5p, hsa-miR-26b-5p, hsa-miR-27a-3p, hsa-miR-27a-5p, hsa-miR-27b-3p, hsa-miR-296-3p, hsa-miR-300, hsa-miR-301a-3p, hsa-miR-301b-3p, hsa-miR-302a-3p, hsa-miR-302a-5p, hsa-miR-302b-3p, hsa-miR-302c-3p, hsa-miR-302d-3p, hsa-miR-302e, hsa-miR-302f, hsa-miR-30a-3p, hsa-miR-30a-5p, hsa-miR-30b-3p, hsa-miR-30c-1-3p, hsa-miR-30c-2-3p, hsa-miR-30c-5p, hsa-miR-30d-3p, hsa-miR-30e-3p,
hsa-miR-3122, hsa-miR-3136-5p, hsa-miR-3140-5p, hsa-miR-3141, hsa-miR-3144-5p, hsa-miR-3145-5p, hsa-miR-3150a-3p, hsa-miR-3150b-3p, hsa-miR-3152-5p, hsa-miR-3160-3p, hsa-miR-3161, hsa-miR-3165, hsa-miR-3173-3p, hsa-miR-3173-5p, hsa-miR-3175, hsa-miR-3180-5p, hsa-miR-3187-3p, hsa-miR-3188, hsa-miR-3189-3p, hsa-miR-3190-5p, hsa-miR-3191-3p, hsa-miR-3191-5p, hsa-miR-3192-5p, hsa-miR-32-3p, hsa-miR-32-5p,
hsa-miR-3202, hsa-miR-320a-3p, hsa-miR-320e, hsa-miR-324-3p, hsa-miR-326, hsa-miR-328-5p, hsa-miR-329-3p, hsa-miR-330-5p, hsa-miR-331-3p, hsa-miR-335-5p, hsa-miR-338-3p, hsa-miR-33a-3p, hsa-miR-340-5p, hsa-miR-34a-5p, hsa-miR-34b-3p, hsa-miR-34c-5p, hsa-miR-3605-3p, hsa-miR-3605-5p, hsa-miR-3606-3p, hsa-miR-3612, hsa-miR-3617-5p, hsa-miR-362-3p, hsa-miR-362-5p, hsa-miR-3622b-5p, hsa-miR-363-3p,
hsa-miR-363-5p, hsa-miR-3646, hsa-miR-3655, hsa-miR-3657, hsa-miR-365a-3p, hsa-miR-365b-3p, hsa-miR-3661, hsa-miR-3664-3p, hsa-miR-3666, hsa-miR-3667-3p, hsa-miR-367-3p, hsa-miR-3672, hsa-miR-3679-3p, hsa-miR-3681-3p, hsa-miR-3682-5p, hsa-miR-3685, hsa-miR-3689a-3p, hsa-miR-3689b-3p, hsa-miR-3689c, hsa-miR-3690, hsa-miR-3692-3p, hsa-miR-372-3p, hsa-miR-372-5p, hsa-miR-373-3p, hsa-miR-374b-5p,
hsa-miR-375-3p, hsa-miR-377-3p, hsa-miR-377-5p, hsa-miR-378a-3p, hsa-miR-378b, hsa-miR-378c, hsa-miR-378d, hsa-miR-378e, hsa-miR-378f, hsa-miR-378h, hsa-miR-378i, hsa-miR-378j, hsa-miR-381-3p, hsa-miR-382-3p, hsa-miR-383-3p, hsa-miR-384, hsa-miR-3913-5p, hsa-miR-3926, hsa-miR-3928-5p, hsa-miR-3929, hsa-miR-3942-3p, hsa-miR-3943, hsa-miR-3975, hsa-miR-409-3p, hsa-miR-422a,
hsa-miR-423-3p, hsa-miR-424-5p, hsa-miR-4252, hsa-miR-4253, hsa-miR-4257, hsa-miR-4268, hsa-miR-4271, hsa-miR-4272, hsa-miR-4273, hsa-miR-4279, hsa-miR-4284, hsa-miR-429, hsa-miR-4295, hsa-miR-4299, hsa-miR-4300, hsa-miR-4307, hsa-miR-4308, hsa-miR-4310, hsa-miR-4314, hsa-miR-4325, hsa-miR-433-3p, hsa-miR-4433a-3p, hsa-miR-4435, hsa-miR-4436b-3p, hsa-miR-4436b-5p,
hsa-miR-4439, hsa-miR-4445-5p, hsa-miR-4446-3p, hsa-miR-4448, hsa-miR-4452, hsa-miR-4464, hsa-miR-4465, hsa-miR-4468, hsa-miR-4477a, hsa-miR-4477b, hsa-miR-4478, hsa-miR-448, hsa-miR-4481, hsa-miR-4487, hsa-miR-4489, hsa-miR-4490, hsa-miR-4499, hsa-miR-449a, hsa-miR-4505, hsa-miR-4509, hsa-miR-450a-1-3p, hsa-miR-450a-2-3p, hsa-miR-4513, hsa-miR-4515, hsa-miR-4519,
hsa-miR-451a, hsa-miR-451b, hsa-miR-452-5p, hsa-miR-4523, hsa-miR-4530, hsa-miR-4534, hsa-miR-454-3p, hsa-miR-455-3p, hsa-miR-455-5p, hsa-miR-4632-5p, hsa-miR-4635, hsa-miR-4638-3p, hsa-miR-4639-5p, hsa-miR-4646-5p, hsa-miR-4649-3p, hsa-miR-4652-3p, hsa-miR-4652-5p, hsa-miR-4659a-3p, hsa-miR-4659b-3p, hsa-miR-466, hsa-miR-4660, hsa-miR-4666a-3p, hsa-miR-4667-5p, hsa-miR-4669, hsa-miR-4676-3p,
hsa-miR-4677-5p, hsa-miR-4689, hsa-miR-4690-3p, hsa-miR-4696, hsa-miR-4698, hsa-miR-4700-3p, hsa-miR-4700-5p, hsa-miR-4701-5p, hsa-miR-4707-5p, hsa-miR-4712-3p, hsa-miR-4715-3p, hsa-miR-4721, hsa-miR-4722-3p, hsa-miR-4722-5p, hsa-miR-4723-5p, hsa-miR-4725-3p, hsa-miR-4728-5p, hsa-miR-4730, hsa-miR-4731-5p, hsa-miR-4740-5p, hsa-miR-4742-3p, hsa-miR-4743-3p, hsa-miR-4743-5p, hsa-miR-4745-3p, hsa-miR-4745-5p,
hsa-miR-4748, hsa-miR-4749-3p, hsa-miR-4751, hsa-miR-4757-3p, hsa-miR-4761-3p, hsa-miR-4767, hsa-miR-4768-3p, hsa-miR-4774-5p, hsa-miR-4775, hsa-miR-4776-3p, hsa-miR-4779, hsa-miR-4781-3p, hsa-miR-4784, hsa-miR-4786-5p, hsa-miR-4789-5p, hsa-miR-4793-3p, hsa-miR-4793-5p, hsa-miR-4795-3p, hsa-miR-485-5p, hsa-miR-486-3p, hsa-miR-488-3p, hsa-miR-488-5p, hsa-miR-490-3p, hsa-miR-494-3p, hsa-miR-495-3p,
hsa-miR-496, hsa-miR-497-5p, hsa-miR-5007-3p, hsa-miR-5008-3p, hsa-miR-500b-3p, hsa-miR-500b-5p, hsa-miR-5010-3p, hsa-miR-5011-5p, hsa-miR-5047, hsa-miR-506-3p, hsa-miR-508-5p, hsa-miR-510-3p, hsa-miR-511-3p, hsa-miR-512-5p, hsa-miR-513a-3p, hsa-miR-513c-3p, hsa-miR-515-5p, hsa-miR-5186, hsa-miR-5187-5p, hsa-miR-5189-3p, hsa-miR-518c-5p, hsa-miR-5194, hsa-miR-5197-3p, hsa-miR-519a-3p, hsa-miR-519b-3p,
hsa-miR-519c-3p, hsa-miR-519d-5p, hsa-miR-519e-5p, hsa-miR-520a-3p, hsa-miR-520a-5p, hsa-miR-520b-3p, hsa-miR-520c-3p, hsa-miR-520d-3p, hsa-miR-520e-3p, hsa-miR-522-3p, hsa-miR-525-5p, hsa-miR-526b-5p, hsa-miR-539-5p, hsa-miR-542-3p, hsa-miR-548a-3p, hsa-miR-548a-5p, hsa-miR-548aa, hsa-miR-548ab, hsa-miR-548ac, hsa-miR-548ad-5p, hsa-miR-548ae-3p, hsa-miR-548ae-5p, hsa-miR-548ah-3p, hsa-miR-548aj-3p, hsa-miR-548aj-5p,
hsa-miR-548ak, hsa-miR-548am-3p, hsa-miR-548am-5p, hsa-miR-548ap-3p, hsa-miR-548ap-5p, hsa-miR-548aq-3p, hsa-miR-548aq-5p, hsa-miR-548ar-3p, hsa-miR-548ar-5p, hsa-miR-548as-5p, hsa-miR-548au-5p, hsa-miR-548av-5p, hsa-miR-548aw, hsa-miR-548ay-5p, hsa-miR-548az-3p, hsa-miR-548b-5p, hsa-miR-548bb-3p, hsa-miR-548bb-5p, hsa-miR-548c-5p, hsa-miR-548d-3p, hsa-miR-548d-5p, hsa-miR-548e-3p, hsa-miR-548f-3p, hsa-miR-548f-5p, hsa-miR-548g-5p,
hsa-miR-548h-3p, hsa-miR-548h-5p, hsa-miR-548i, hsa-miR-548j-3p, hsa-miR-548j-5p, hsa-miR-548k, hsa-miR-548l, hsa-miR-548o-5p, hsa-miR-548s, hsa-miR-548t-3p, hsa-miR-548v, hsa-miR-548w, hsa-miR-548x-3p, hsa-miR-548x-5p, hsa-miR-548y, hsa-miR-548z, hsa-miR-550a-5p, hsa-miR-558, hsa-miR-5580-3p, hsa-miR-5582-3p, hsa-miR-5586-5p, hsa-miR-5587-5p, hsa-miR-5588-3p, hsa-miR-5589-3p, hsa-miR-5589-5p,
hsa-miR-559, hsa-miR-5590-3p, hsa-miR-5591-5p, hsa-miR-564, hsa-miR-568, hsa-miR-5680, hsa-miR-5681a, hsa-miR-5685, hsa-miR-5693, hsa-miR-5695, hsa-miR-5697, hsa-miR-5698, hsa-miR-5787, hsa-miR-580-3p, hsa-miR-588, hsa-miR-590-3p, hsa-miR-604, hsa-miR-606, hsa-miR-6076, hsa-miR-6083, hsa-miR-6086, hsa-miR-6090, hsa-miR-6132, hsa-miR-615-3p, hsa-miR-619-3p,
hsa-miR-619-5p, hsa-miR-624-5p, hsa-miR-625-3p, hsa-miR-631, hsa-miR-636, hsa-miR-637, hsa-miR-639, hsa-miR-641, hsa-miR-646, hsa-miR-6499-3p, hsa-miR-650, hsa-miR-6503-3p, hsa-miR-6506-5p, hsa-miR-6507-5p, hsa-miR-6509-3p, hsa-miR-651-3p, hsa-miR-6511a-5p, hsa-miR-6512-3p, hsa-miR-6513-5p, hsa-miR-6514-3p, hsa-miR-6516-5p, hsa-miR-653-5p, hsa-miR-654-3p, hsa-miR-663b, hsa-miR-665,
hsa-miR-6720-5p, hsa-miR-6722-3p, hsa-miR-6726-5p, hsa-miR-6727-3p, hsa-miR-6729-3p, hsa-miR-6730-5p, hsa-miR-6731-5p, hsa-miR-6734-3p, hsa-miR-6735-5p, hsa-miR-6736-3p, hsa-miR-6737-3p, hsa-miR-6738-5p, hsa-miR-6739-3p, hsa-miR-6742-3p, hsa-miR-6746-5p, hsa-miR-6747-3p, hsa-miR-6752-3p, hsa-miR-6755-3p, hsa-miR-6758-5p, hsa-miR-6763-5p, hsa-miR-6764-3p, hsa-miR-6765-5p, hsa-miR-6770-3p, hsa-miR-6771-3p, hsa-miR-6771-5p,
hsa-miR-6772-3p, hsa-miR-6774-5p, hsa-miR-6778-3p, hsa-miR-6778-5p, hsa-miR-6779-3p, hsa-miR-6779-5p, hsa-miR-6780a-3p, hsa-miR-6780a-5p, hsa-miR-6780b-5p, hsa-miR-6781-3p, hsa-miR-6782-5p, hsa-miR-6783-3p, hsa-miR-6785-5p, hsa-miR-6788-5p, hsa-miR-6791-3p, hsa-miR-6793-3p, hsa-miR-6795-5p, hsa-miR-6797-3p, hsa-miR-6799-3p, hsa-miR-6799-5p, hsa-miR-6801-3p, hsa-miR-6802-5p, hsa-miR-6805-5p, hsa-miR-6806-3p, hsa-miR-6807-5p,
hsa-miR-6808-5p, hsa-miR-6810-3p, hsa-miR-6810-5p, hsa-miR-6811-3p, hsa-miR-6815-5p, hsa-miR-6817-3p, hsa-miR-6818-3p, hsa-miR-6819-3p, hsa-miR-6821-3p, hsa-miR-6823-3p, hsa-miR-6823-5p, hsa-miR-6824-3p, hsa-miR-6825-5p, hsa-miR-6827-5p, hsa-miR-6829-3p, hsa-miR-6829-5p, hsa-miR-6836-3p, hsa-miR-6836-5p, hsa-miR-6838-5p, hsa-miR-6839-5p, hsa-miR-6846-5p, hsa-miR-6847-3p, hsa-miR-6847-5p, hsa-miR-6848-5p, hsa-miR-6849-3p,
hsa-miR-6852-5p, hsa-miR-6855-3p, hsa-miR-6856-3p, hsa-miR-6856-5p, hsa-miR-6857-3p, hsa-miR-6857-5p, hsa-miR-6861-3p, hsa-miR-6862-5p, hsa-miR-6864-3p, hsa-miR-6865-5p, hsa-miR-6866-3p, hsa-miR-6870-5p, hsa-miR-6873-3p, hsa-miR-6875-3p, hsa-miR-6877-3p, hsa-miR-6879-5p, hsa-miR-6880-5p, hsa-miR-6883-5p, hsa-miR-6884-5p, hsa-miR-6887-5p, hsa-miR-6889-3p, hsa-miR-6890-3p, hsa-miR-6891-5p, hsa-miR-6893-5p, hsa-miR-6894-5p,
hsa-miR-7-1-3p, hsa-miR-7-2-3p, hsa-miR-7-5p, hsa-miR-708-5p, hsa-miR-7106-5p, hsa-miR-7110-3p, hsa-miR-7111-5p, hsa-miR-7114-5p, hsa-miR-7151-5p, hsa-miR-7154-3p, hsa-miR-7154-5p, hsa-miR-7155-5p, hsa-miR-7156-3p, hsa-miR-7156-5p, hsa-miR-7157-3p, hsa-miR-7157-5p, hsa-miR-7158-5p, hsa-miR-7160-5p, hsa-miR-744-5p, hsa-miR-7515, hsa-miR-765, hsa-miR-766-3p, hsa-miR-766-5p, hsa-miR-767-3p, hsa-miR-769-5p,
hsa-miR-7703, hsa-miR-7843-3p, hsa-miR-7843-5p, hsa-miR-7847-3p, hsa-miR-7849-3p, hsa-miR-7853-5p, hsa-miR-7854-3p, hsa-miR-7976, hsa-miR-7977, hsa-miR-8054, hsa-miR-8063, hsa-miR-8069, hsa-miR-8071, hsa-miR-8085, hsa-miR-8089, hsa-miR-8485, hsa-miR-873-5p, hsa-miR-874-3p, hsa-miR-877-3p, hsa-miR-877-5p, hsa-miR-887-5p, hsa-miR-889-3p, hsa-miR-892c-3p, hsa-miR-920, hsa-miR-92a-1-5p,
hsa-miR-92a-3p, hsa-miR-92b-3p, hsa-miR-93-3p, hsa-miR-93-5p, hsa-miR-935, hsa-miR-939-3p, hsa-miR-939-5p, hsa-miR-940, hsa-miR-942-5p, hsa-miR-944, hsa-miR-98-3p, hsa-miR-98-5p, hsa-miR-99a-5p
